Organism: Homo sapiens
Source: Harmonizome dataset HPO Gene-Disease Associations
Set type: phenotype
Association: gene-phenotype associations by mapping disease genes to disease phenotypes
Measurement: association by data aggregation

Genes (25):
ABCC9, ARID1A, BMP1, CLP1, CREBBP, EP300, FBN1, FGF5, HDAC8, HSPG2, KDM6A, KMT2A, MGAT2, MOGS, NIPBL, NOTCH2, ORC1, ROR2, SHANK3, SMARCA4, SMARCB1, SMC3, SRCAP, TMCO1, WNT5A

Gene set: long eyelashes
Mid upper eyelash length >10 mm or increased length of the eyelashes (subjective). (Human Phenotype Ontology, HP_0000527)
Link: http://compbio.charite.de/hpoweb/showterm?id=HP:0000527
